# NBPF11

Organism: Homo sapiens
Source: miEAA, miRTarBase mature

microRNAs (64):
hsa-miR-369-3p, hsa-miR-1321, hsa-miR-670-5p, hsa-miR-6894-5p, hsa-miR-6768-5p, hsa-miR-1252-3p, hsa-miR-940, hsa-miR-30d-3p, hsa-miR-4441, hsa-miR-548x-5p, hsa-miR-3646, hsa-miR-6754-5p, hsa-miR-4514, hsa-miR-3942-3p, hsa-miR-3605-5p, hsa-miR-641, hsa-miR-4698, hsa-miR-3617-5p, hsa-miR-3928-3p, hsa-miR-1468-3p, hsa-miR-6832-5p, hsa-miR-3915, hsa-miR-1250-3p, hsa-miR-3916, hsa-miR-4319,
hsa-miR-1324, hsa-miR-549a-3p, hsa-miR-1207-5p, hsa-miR-6893-5p, hsa-miR-3674, hsa-miR-374a-5p, hsa-miR-4270, hsa-miR-6808-5p, hsa-miR-548f-5p, hsa-miR-4756-5p, hsa-miR-544b, hsa-miR-7106-5p, hsa-miR-3159, hsa-miR-345-3p, hsa-miR-30a-3p, hsa-miR-605-5p, hsa-miR-548g-5p, hsa-miR-877-5p, hsa-miR-3662, hsa-miR-125a-5p, hsa-miR-7154-5p, hsa-miR-8060, hsa-miR-4763-3p, hsa-miR-374b-5p, hsa-miR-6894-3p,
hsa-miR-33a-3p, hsa-miR-3125, hsa-miR-6866-5p, hsa-miR-4692, hsa-miR-6859-5p, hsa-miR-3163, hsa-miR-1303, hsa-miR-548aw, hsa-miR-125b-5p, hsa-miR-30e-3p, hsa-miR-4732-3p, hsa-miR-4739, hsa-miR-548aj-5p, hsa-miR-4763-5p
